Phenotype: Alkalosis
Species: Homo sapiens
Database: Human Phenotype Ontology gene annotations
Description: Depletion of acid or accumulation base in the body fluids.
Identifier: HP:0001948
Parent terms: is a Abnormality of acid-base homeostasis
Child terms with annotated genes: Hypokalemic alkalosis (14); Respiratory alkalosis (6); Hypochloremic metabolic alkalosis (4); Metabolic alkalosis (20)

Genes with this phenotype in their diseases (4):
- AIP (AHR interacting HSP90 co-chaperone): ACTH-secreting pituitary adenoma (OMIM:219090)
- NAGS (N-acetylglutamate synthase): hyperammonemia due to N-acetylglutamate synthase deficiency (OMIM:237310, 1/3)
- SLC26A3 (solute carrier family 26 member 3): congenital secretory chloride diarrhea 1 (OMIM:214700)
- USP8 (ubiquitin specific peptidase 8): ACTH-secreting pituitary adenoma (OMIM:219090)

Further genes annotated to more specific terms (28):
ASL ASS1 ATP6V1B1 BSND CA5A CACNA1D CLCN2 CLCNKA CLCNKB CPS1 CYP17A1 HLA-B HSD11B2 IKZF1 KCNJ1 KCNJ10 KCNJ5 NARS2 NR3C1 OTC RRAGD SARS2 SCNN1A SCNN1B SCNN1G
SLC12A1 SLC12A3 SLC25A15
